# NFYA (nuclear transcription factor Y subunit alpha) (part 9 of 9)

Organism: Homo sapiens
Source: GTRD 20.06
Method: at least one ChIP-seq meta-cluster of the factor in the promoter, -1000 to +100 bp from the transcription start site

Bound genes, continued:
RPRD1A, ACSM1, ENSG00000228393, ENSG00000260282, SYCN, AURKAIP1, S1PR3, CA12, PTENP1, ENSG00000262402, BEND5, ENSG00000274878, LOC105372061, UBE2T, UQCC6, PPP1R36, ENSG00000248821, ENSG00000234008, RELA, PHOSPHO2, ENSG00000186184, LMO7-AS1, PAX7, RNU4-40P, MARF1,
WDR18, ENSG00000242850, AADAT, DLGAP3, HDDC3, GZMM, ENSG00000267346, SLF2, LHX9, TEX264, AL136131.3, BACC1, ENSG00000255166, DAD1, AC009133.2, RPL36A-HNRNPH2, SEMA4G, ENSG00000270228, CNOT6, ENSG00000261804, NRG3, ENSG00000280607, ENSG00000269403, SLC25A5-AS1, PPP1R3B,
ZNF185, RPL34P23, BOD1L1, ING5, SESTD1, TPTE, H4C13, C8orf74, ENSG00000279549, LINC01711, B9D1, RIPK2, HNMT, PYGO1, AC005391.1, GDF6, FAM193A, POGZ, AQP7, CALM2, ENSG00000229782, CCDC24, SLC18B1, SPATA21, PECR,
TTC41P, LINC01503, A1BG-AS1, ACSL6-AS1, LINC00933, MID1IP1, PLA2G2C, ENSG00000251593, EFEMP2, NPC1, SOCS2, AC022916.1, COL4A4, ACOT11, AL512303.1, DPY19L2P3, PVR, LOC102724087, TRAF3IP2-AS1, ENSG00000251537, ZNF750, MIR3178, MT1G, IGF2BP1, TRIM6,
U62317.2, MRPS14, ENSG00000213999, ZFAND3, ENSG00000254105, CDC7, TBX3, AC127024.2, ZMYM1, AASDHPPT, AC009118.2, ENSG00000203414, SS18, ENSG00000137843, SLC22A17, ENSG00000232605, ENSG00000248101, ZEB1, RPL12P43, ENSG00000237863, ENSG00000215237, AC007728.3, AC126763.1, MIR1244-4, TACC2,
RNF216, SNORD115-37, RNU7-27P, AGFG1, ENSG00000280178, ZBTB7C, DRC1, TBL1XR1, ARPIN, ENSG00000268997, KIF14, INTS12, CDKN2C, TMEM179B, TRIM46, CLCN2, AC005618.2, BICRA-AS2, LCN6, PDLIM5, AC010973.2, IFNGR2, RNU6-1215P, FAM114A2, SNHG33,
AGPAT4, TGFB3, NDUFA12, LINC00629, AC009126.1, ENSG00000271547, PLAGL2, MIR3944, CLCC1, TPMT, PPP3R2, WDR59, AC008149.1, CD44, USP38, GABBR2, RPL13AP14, LINC02746, DCLK2, ANG, SLCO5A1-AS1, USP46-DT, LAT, KLHL18, PDZK1P1,
BCKDK, MIRLET7A2, PLBD1, SNUPN, C15orf61, LOC105371046, AC005256.1, PLAU, ENSG00000260887, AC002310.2, LOC101927040, NUAK2, AP006295.1, KCNJ5, RTTN, HS3ST1, KBTBD11, ADNP, ZNF785, LINC02199, RAG1, SSPN, ENSG00000258285, ZDHHC3, ENSG00000250039,
SORT1, SRSF10, HOXB-AS3, PUM2, LINC01852, MTRFR, CBX7, NOP56, NUP58, FGFR3P2, GAS2L3, ATP5ME, ERGIC1, EGFR, AL136172.1, PPWD1, CDC20, TTC19, RNU2-32P, TMEM43, ACOT13, ARTN, ATRN, DSN1, PHLPP2,
CYP4V2, MTDHP2, RINT1, CASP8, BACE1, LRRFIP1, CLDN16, AC007100.1, ENSG00000242242, AKAP19, ABRAXAS1, INTS14, LNCMB1, HNRNPK, NRROS, PTP4A1, ZNF34, SELENOI, LINC01962, ENSG00000213279, CELF1, POLR1B, TEX30, SMU1, MAGOHB,
ZNF473CR, ENSG00000226886, APOBEC4, AC012531.1, SNORD104, RMDN1, PBX3, ENSG00000242759, TRBV10-3, PREX1, ELOVL2-AS1, AC007406.5, BRCC3, CD40, LAMA5, ENSG00000133961, MRM1, EPB42, LINC01664, C17orf114, HTRA2, ENSG00000279174, CTSL, SHANK2, LOC645482,
GTF2IP12, STIM1-AS1, ENSG00000228144, AL139287.1, KLF3, RASGRP4, LINC02074, ZNF514, MRPL20, ACOT9, DHX38, NLGN1, ENSG00000282413, RAMACL, ENSG00000229539, ZNF770, CIAO3, RASSF5, TM4SF19-AS1, AGO2, NRK, ATP5MFP7, POLK, TIGD1, ENSG00000279610,
LBX1, DSEL, ZMIZ1, TLCD5, CBR3-AS1, ENSG00000248121, SEC23IP, SLCO3A1, PLBD1-AS2, LOC124901509, LHX3, SAG, PRKAG1, AP003086.1, CSMD3, ENDOV, GNGT2, RFC2, ENSG00000248235, BEST1, ANKRD36B, CEBPA, AC009276.1, CBX3, CENPB,
SATB1, THAP11, FAM178B, LINC03011, RTBDN-AS1, SPINT1-AS1, MECOM, ABCB7, ENSG00000253884, AC090164.2, HACL1, RPS15, SLC8A3, PIK3R5-DT, CNOT10, PDE4A, MEX3B, TTC14, ENSG00000283396, NDUFAF3, RNF166, CCNB1, ADAM9, NAGK, H2BC4,
ZNF106, PTPN18, NAP1L4, BBS9, ENSG00000255921, MIR124-2HG, QTMAN-AS1, FBXO33, C2CD2L, MRPS10, RPL11, COXFA4L2, STK16, ENSG00000268133, PAXIP1-DT, ZFYVE27, UPP2, NSD1, ENSG00000250377, AGAP2, SMIM10L1, TBC1D2B, ITPKB, ENTPD2, FAM47E,
HUNK, ZNF695, NAPG, EBNA1BP2, PANK2, APPL2, TUFT1, ENSG00000267717, LOC124905068, ZNF737, AC092119.3, RAB33B-AS1, CEP350, ZNF496, AC125613.1, GBF1, AC009411.1, STK4-DT, CDIPTOSP, NOCT, KLK8, CTR9, RCAN3, UBIAD1, ENSG00000280325,
ENSG00000282885, DUSP12, PGPEP1L, LOC124907890, BLTP2, TMEM54, TBC1D19, ENSG00000261614, AC096631.1, AC073610.2, ENSG00000235297, ENSG00000198134, RNY1P9, H2BC12, LOC124900414, ENSG00000253125, LINC01756, COX6B2, ENSG00000255182, ANKRD33, LOC105369167, ZDHHC21, NHLRC1, DYRK3-AS1, FAM3A,
PALS1, PPFIA1, NEAT1, FBXO48, AHRR, RECK, TRBV16, FGR, RAP1GAP, ENSG00000249599, PROC, MRPL42, FAM241A, ENSG00000280015, AC074286.1, TWNK, AC084398.2, AC130710.1, NANOS3, HIST1H3C, EPB41L4A-DT, ENTREP2, RN7SKP235, ZNF664, NOSIP,
H2AC16, AC020922.4, MOB4, P3H3, LINC02453, LOC102724551, THAP9-AS1, ENSG00000229291, ENSG00000279433, ING2-DT, ITGB3, SOHLH1, ENSG00000254902, TEX14BP, SLC2A4RG, RBM39, CCER2, AC244453.2, LOC101929073, ENSG00000237810, LOC124900205, FREM2, PCNX2, KRT18, MBOAT1,
NDUFAB1, ENSG00000232065, AL356017.1, KCNIP4, CACNG2, BNC1, FAM86C2P, SCUBE1-AS1, ENSG00000227747, GABARAP, PER1, EPN3, LOC105374655, AL161729.2, SLC30A2, SYS1-DBNDD2, LOC105374971, ENSG00000280152, ST6GALNAC4, CALCOCO1, RBMY2FP, EFCAB11, ZNF232, KANSL1L, CLU,
ENSG00000204709, VPREB1, RALGAPB, ENSG00000238249, PDE2A, SLC6A9, LINC00426, AL583722.3, MIR210HG, MID1, TDP2, ENSG00000196295, AP000769.2, DYDC2, ENSG00000226577, EIF4G1, TCF7L2, STX1A, MTX2, FAM162B, TOPORS, PPP1R18, TLE5, H2BC11, MOB1B,
WAPL, TMEM192, MAJIN, AC100793.4, RNU4-30P, TMEM183AP2, ENSG00000223768, KANSL1-AS1, PLA2G4E-AS1, RN7SL76P, IGHD6-19, TNNI3, BPIFB6, RB1CC1, ENSG00000241026, MIR339, NAB2, EHBP1L1, COPS6, ENSG00000259513, CDYL-AS1, ZBED5-AS1, PADI4, BATF3, TIMM23,
ENSG00000228757, C2orf69, SEPTIN7, ENSG00000214559, ENSG00000206828, ENSG00000229386, TMEM268, ENSG00000215120, FNDC3A, PCBP1-AS1, ENSG00000272192, TBC1D17, TSPEAR-AS1, EIF3K, TRAK1, FCRL2, BRF1, ENSG00000278973, FBXL2, TPTEP1, P2RY8, E2F8, PDGFA-DT, ADAR, MVB12B,
NOLC1, ENSG00000258010, RESF1, CCDC61, ENY2, FASTKD1, MBL1P, SETD3, ENSG00000260729, ZNF888, PORCN, MSH5, NHERF2, RNF225, IGHVII-44-2, CIMIP1, DDX49, ENSG00000249520, EDDM13, TMCC3, TMEM200A, SSH1, SCUBE2, ALKAL1, REXO4,
SRRM5, FAM163A, SPRED1, KANSL2, SERF2, UTRN, SLC16A5, MLST8, ENSG00000276784, LINC00869, ITGB8, Z93241.1, HNRNPA3, ODAD2, TSR2, NREP, PSCA, ZNF169, SYT3, LIPT2-AS1, CLDN7, NEK9, ENSG00000269546, ACOX3, NOD1,
ENSG00000254973, LRRC14B, AL353658.2, SELENOP, ENSG00000279805, ENSG00000270782, KDM6B, ZNF600, HOXB9, LINC00523, MTCO3P12, SELENOK, BMS1P4, ENSG00000225422, AL445288.1, DNAJB1, TARID, SDF2L1, ENSG00000242687, ENSG00000236616, PTPN1, OTOP2, SELENOH, AC010997.5, GNAS,
DVL1, PGR, C17orf67, ENSG00000269755, MRPL12, CEACAM1, CRABP2, PSMD12, ZNF607, SPOCK3, ZNF213, LINC01818, AC016957.2, ZNF674, FLRT2-AS1, LMO7, TP53INP2, ENSG00000267592, UMODL1, MRPS33, ENSG00000266988, ENSG00000234629, SNHG28, RPS2P53, ENSG00000268858,
ENSG00000259338, RNF170, CELF5, AC079171.1, SRSF6, ENSG00000279198, TEX35, ENSG00000269458, AC008622.2, SFT2D3, ENSG00000228626, ABHD4, CDO1, UTP11, ASTN2, KLF11, CTNND2, CLDN12, ENSG00000239944, RFC1, MMACHC, DLL1, AC064836.2, POM121L2, ENSG00000256248,
ENKD1, KIAA0513, LINC03129, RN7SL382P, CAV2-DT, SMARCA5, MORC2, NABP2, IGFBPL1, KLF5, CORO2B, ENSG00000224097, ENSG00000274173, RPSAP65, EFR3A, ENSG00000215317, EN1, SKIDA1, CD72, ENSG00000279227, U7, MCM3, SPINT1, EVC, DHFR,
FNBP4, ENSG00000280369, ENSG00000231643, TMEM181, LOC124901355, ZRANB3, NPDC1, H4C16, DOCK11, PCDHA11, RCN2, RCC2-AS1, ENSG00000216331, ENSG00000235316, CAPN10, RNA5SP18, COMMD9, SCTR-AS1, MX1, ZNF221, MGAT4D, MRO, NOVA1-DT, ENSG00000228624, LOC100129144,
RN7SL646P, ENSG00000205464, ELAVL3, ACRBP, MYRIP, USP43, LINC01816, ACAN, RNA5SP488, ENSG00000234336, SNORD13, AC008655.2, ZNF653, DHRS7B, RNF32, RLF, TEKTL1, TRCG1P, LRRC57, PSMD8, LINC02729, BZW2, ENSG00000255254, CACNG6, PRSS12,
LOC101927993, ENSG00000224719, HES6, LRATD2, PTPN22, RNA5SP456, IGFBP5, KRTAP2-2, ENSG00000233118, TUBB8, CARS2, ENSG00000188185, LINC01315, LY6K, ANO2, ENSG00000233547, ENSG00000251635, F13A1, DDX42, ENSG00000272086, ASIC3, CATIP-AS1, BBS12, RPS27, CRCP,
APOC3, PINLYP, CDADC1, RBAK-RBAKDN, CTU1, CALU, CNTF, VAMP5, OLIG1, AP000911.1, LDHAL6A, RRS1-DT, ENSG00000236514, CASKIN2, ENSG00000281162, ENSG00000225205, RHOB, TSNARE1, ENSG00000180867, RASSF7, PGP, MYH11, TMEM167A, PRSS36, MTFR2,
MIR1249, LOC100421028, ENSG00000265008, PARP12, DBX2, MYL12B, ADAMTS2, ABL2, AC018529.1, FBXL16, MIR4710, CHEK2P2, SORL1, NKAPL, GLYCTK, AL360157.1, SEC23B, RPL19, ENSG00000197099, MITF, FMNL1-AS1, ENSG00000188002, SLC7A6OS, ENSG00000258777, ENSG00000272139,
ATP1A3, OR2B11, ENSG00000265179, POMC, KARS1P2, STAG1-DT, CSPP1, ITFG2, WDR91, ENSG00000270299, ENSG00000242686, ENSG00000249293, MIR7-3HG, KLHL26, PDHA2, ACTN4, AC022509.4, PCDH18, ENSG00000279605, ZNF19, AC006483.2, SLC5A7, SPAST, DZIP1, YJEFN3,
ATPAF2, AL358472.4, SAMD10, SACK1F, AC016738.1, CHUK, GIMAP7, CCPG1, MOG, TRUB2, RASAL3, TUSC3, JUN, MDM4, COQ7-DT, SF3B2, CUX2, ANKAR, DMXL1, TMEM183A, PPP1R1B, PPA1, THUMPD3-AS1, SSR4, ATP5PF,
AC008115.1, ENSG00000223653, BAIAP2-DT, LOC100419624, HSDL1, TDRD3, AP003068.3, ENSG00000203497, RNU6-908P, AC092422.1, ZNF114, ENSG00000272921, RNU4-2, CT45A1, LINC01409, SSR1, TMEM223, RN7SL698P, ARSA, CARD14, TNFRSF19, GNMT, AP3M1, CDC42, VESTAR,
ENSG00000279611, MTURN, FIGN, MICU1, NDST3, LINC02324, CD200, EEF1AKMT2, RPL31P49, MIDEAS, ENSG00000248457, EFL1, UTP6, RBMX, DENND2A, ENSG00000253535, KIAA0586, ENSG00000282989, RN7SL835P, ENSG00000226803, MIR6499, ARID3A, USP28, ZNF236-DT, CTU2,
AC009097.4, AL034548.1, RPS19BP1, ENSG00000270598, STK32B, KICS2, AXIN1, FXR1, OSGEP, ENSG00000250213, SP8, ENSG00000223646, LPCAT2, GET3, RANBP2, CHST13, TMEM184C, CD99L2, EPOR, ENSG00000120709, PLCB4, H1-2, PDP1, SPIB, ENSG00000274430,
AL691403.2, NXPH3, KCNC1, MARCO, MCHR2-AS1, CYBA, PTX3, MISP, KLHL25, ENSG00000224358, ENSG00000213133, TYW1, RIOX2, RPAIN, AC144831.1, PLPPR5, TAX1BP1, RCC1, ADAMTS7P4, AC118553.1, LINC01840, RARRES2P9, NAGLU, ZNF385D, TBCB,
PIK3R1, RNF19A, ENSG00000156273, C1orf56, COX7A2, VMP1, ENSG00000283123, ENSG00000253133, PPP2R3B, ENSG00000277752, P2RX1, ENSG00000233918, ENSG00000279781, FKTN-AS1, SLC25A39P2, AC005609.5, PUM1, FUBP1, C14orf93, OTUD6B, WAS, AC004054.1, ENSG00000256514, RPL10P15, FGF10,
IHH, MGARP, MKRN7P, CD2, KAZALD1, BABAM1, TRPC7-AS1, FCHSD1, ADAM11, SF3B1, SLC35G2, MIR6855, AL450990.1, ABHD12, SNORA63, PAWRP1, H3P33, MPST, MDP1, CALM2P4, GBX2-AS1, FBXW8, LY6G5C, GLDC, ENSG00000105694,
GLDN, ATP5PDP1, METTL6, SACK1H, AC006305.1, ODAD3, ENSG00000258941, LOC347097, LINC00382, COXFA4, GTF2IP4, ILF2, ENSG00000279363, FAM167A, DIP2C, ZFAND4, GARS1, PNKP, FJX1, GP5, AARS2, ETAA1, AL136307.1, PLLP, GPER1,
ENSG00000228506, ENSG00000233672, ZC3H13, LOC124905067, IL36R, RBPJL, CD276, AC006064.5, AL139286.2, CCDC14, ZNF501, MED28, MTMR9LP, AL008635.1, AC020765.2, TOMM22, RAB4A, NAA16, RNU6-323P, PFN2, AC126696.1, LINC00665, SLC26A1, AC009831.1, AC003084.1,
AIRIM, ISYNA1P1, ENSG00000213297, COPE, CYSTM1, AC007881.3, IDH1, SH3KBP1, RPS7, NFIC, ABHD16A, TMEM17, NVL, RPS29P4, ZDBF2, ENSG00000280850, ZCCHC14, IARS1, MIR96, ALG1L2, MED23, ENSG00000269737, SYNPO, GUSBP11, LGR5,
TEX9, SNU13, SNORD48, CLPTM1, SNAPC1, FABP5P3, SLC43A1, ARHGAP21, DCDC2, MAP3K2-DT, CCT8, TRIM45, ALK, SYT17, CSNK2A1, ENSG00000229388, ENSG00000251461, LINC01192, LOC100131441, ENSG00000228998, H1-9P, PAX8-AS1, RN7SL143P, SENP5, NOMO1,
TPX2, ENSG00000231222, ENO3, ENSG00000280245, ZC4H2, ENSG00000170919, DUSP15, MINPP1, ENSG00000267740, CHD7, CPT2, ENSG00000126861, IGHMBP2, QSOX2, SLC9D1, MAP7-AS1, HYKK, NEU3, CCSAP, MTCO3P28, IGSF9B, ENSG00000230911, MIR320A, SP4, AL162497.1,
LSM12, AC134772.1, EID3, FXYD3, LRRC63, AL512598.1, ENSG00000234699, AC092354.2, ZDHHC8, ENSG00000273345, GFI1B, NDUFA6-DT, DNLZ, SPOP, RNF149, ENSG00000265574, ZFAT, GOLGA2, RPS2P11, RALYL, PFDN6, ENSG00000224680, HECA, ENSG00000280232, EFNA5,
ENSG00000224829, PSMB3, HLA-DQB1-AS1, ENSG00000214178, EEF1A1, AL354919.2, MYL11, PDX1, SEPTIN3, TLL2, ENSG00000213128, GSTO2, SETX, NEURL4, C3orf80, RAB11FIP1, UBXN8, SFRP1, RPS6KB1, BX640515.1, NDC1, AL589739.1, MTA2, RNF217, ZFP57,
VRK2, SUMF2, ENSG00000238041, ENSG00000239881, LOC105371022, UAP1L1, DDOST, UBE2E2, ENSG00000267778, CLEC9A, UBE2H, AC021016.3, WBP4, GMDS-DT, FGL1, GK2, ABTB1, ROCK1P1, UBL3, TMEM86B, ANAPC15, ENSG00000245958, DNAJB14, ENSG00000231856, KCNT2,
IL32, CENPS, MIR219B, STRADA, TBX4, CPSF7, ENSG00000264435, ENSG00000220908, ELOBP2, ENSG00000225138, COG1, PTRH1, ATP10A, ACACA, FOXF1, GTF2IRD2B, ENSG00000230992, GBA2, NPIPB14P, PYGM, LHFPL2, ENSG00000277553, BTBD1, ENSG00000256073, ECPAS,
MIR202HG, MIR152, HVCN1, HROB, MARK1, UBE2D2, LOC101927608, LSM5, ENSG00000267530, SCIMP, RAB18, EXD2, DNER, ITGA4, SLC45A4, BTNL12P, VPS25, MTMR3, ENSG00000232702, FNTA, LINC00605, ENSG00000280893, GPR176-DT, ECT2L, RPS2P24,
PDGFRB, RTP5, ENSG00000237637, RBM23, LINC03015, SLC35D3, APOOL, SMAD1, GATD1-DT, OR5P2, GPRIN1, ZFAS1, MED21, ENSG00000279410, ENSG00000215067, MPZL3, SLC25A51, KLF2-DT, ERVE-5, SOCS3-DT, SOCS5P3, Z82214.1, LINC00554, ENSG00000203321, CHRNA6,
S1PR1, ENSG00000176124, CYB561, MCAM, CDK4, FEZ2, ENOX2, TBC1D31, PTCD3, ENSG00000264300, PKDCC, PIF1, RPL37A-DT, ENSG00000237436, TPSP1, TBP, NTSR1, SCHLAP1, EXTL2, RPL22, RPL17-C18orf32, AMT, ENSG00000280367, ENSG00000243014, CALCB,
RBM20, GPR50-AS1, ENSG00000229299, SPAG1, ALDH1L1, ARL15, AP001107.2, MANEAL, MIR17HG, CD19, XRCC1, PDE8A, TRG-AS1, TESMIN, TCEA3, ATP5F1C, RALGAPA1P1, TNFRSF10A, ZNF319, TRPC1, SCRT2, LITATS1, TAF1B, CBL, STMP1,
NPHP1, ENSG00000231154, AC092336.1, ARHGEF15, DLD, ST3GAL5, CS, LOC124904546, CTBP1-AS, PODXL2, NACA, SNX8, SEZ6, IER3IP1, ENSG00000248999, MAK16, ARL13B, TRIM13, AC003101.2, NRXN2, DISP3, PPP1R2B, POGLUT1, DAAM2, HEY1,
SPTBN4, ENSG00000272927, PROSER1, SEC61A2, ATP13A1, NECAB1, MRPS11, ENSG00000276722, ZNF280C, ACSBG2, SLC9C2, SLC67A2, MMP24, CMC1, ARSG, ENTPD1-AS1, MAP3K7, S100A9, ENSG00000272057, TBC1D9B, KRT73, ABHD18, ACBD3, XPR1, TOMM6,
PGRMC1, SLC30A3, MIR155HG, FAM111A-DT, ENSG00000214973, ENSG00000262539, GRIPAP1, BLACE, CDCA8, CNP, HEXA, APBB2, GNB1L, PINK1, ENSG00000279065, AL157834.1, TSLIG2, ENSG00000259319, ITPRIPL2, ENSG00000262294, RNU6-450P, RPS18, ZNF416, SPTBN1, MIR8071-2,
ARMC10, AL356218.1, PLEKHG4B, STAT5A, HIRA, SLC19A1, ADM5, SPACA7BP, TALDO1, ZNF23, KIRREL3, AGPAT5, MRI1, ZNF431, TTC16, DTD1, SHISA8, SERPINA1, AP003068.1, UNKL-AS1, EPM2A-DT, CNTD1, PAM, ARHGEF37, RALGDS,
BAIAP2L2, SYBU, FUZ, JPT1, PPP6C, LRRN1, GTF2B, MIR3663, ENSG00000280734, ENSG00000229303, RARRES2, NT5DC2, ZNF629, ACTB, MLPH, GTPBP8, SNHG18, TP73-AS2, CT62, FBXO28, SMPD4P1, ENSG00000239445, LYSET, LOC107984851, ENSG00000248955,
SLX9, MGAT1, BAZ1B, SIRT3, ENSG00000231550, AC106820.3, RNVU1-22, ZFP41, C1QTNF4, C19orf84, RFX5-AS1, CLCF1, LOC101930028, MAPK6, ENSG00000268975, NCOR1, ABHD6, C1GALT1, TEX14, HOXC13, AC015845.2, KRT18P48, MRPL52, ENSG00000259441, RUNDC1,
ZSWIM1, AC103702.1, GPT2, SCMH1-DT, ZBTB38, ENSG00000257402, MAPKAPK3, BYSL, AC007686.2, VPS26B, AKT3, ENSG00000235166, PNMA3, NECAP2, ENSG00000267014, AP000721.2, HESX1, DLG4, RPL11P3, SPIRE1, ELP3, MGAT3, AFF4-DT, ADGRE2, ENSG00000265934,
TIGD5, ABCA15P, RSPRY1, TMEM121B, ALG10, ENSG00000225905, CNOT12, OGDH, RAD54B, FGF11, PSAP, UNC5B-AS1, ENSG00000227790, LANCL3, SLITRK5, LGALS1, GALNT7, AKAP1-DT, ENSG00000261459, ECE2, DPF2, AC009262.1, RHCG, ENSG00000213149, MT-TA,
ADPRS, AC011498.2, AC233280.1, CCDC81, ENSG00000253954, LINC00467, TBX2, SLC9A5, GFOD2, KBTBD8, ENSG00000259595, RNU7-52P, MIR4531, FLI1, AMOTL2, ENSG00000250853, SOCS1, INTS6, ENSG00000229498, AC009063.3, PFKFB3-AS1, ENSG00000178734, SYNGR4, PM20D2, CFAP276,
DNAAF3, ENSG00000267153, HEMK1, ENSG00000253224, LENG1, AC073655.1, GCAT, ALCAM, LINC02642, CYP27B1, PABPC1L, ADAD1, DDX39B-AS1, TBXAS1, HMGA1, ENSG00000271949, STAT1, CAB39L, TMA7B, CRY2, RN7SL318P, GLYATL1, COX6A1P4, SLC34A1, ZCCHC9,
FECH, TMEM44, RAB11FIP3, LTBR, ANKUB1, TMEM222, ENSG00000221571, GGCX, DCK, VSTM4, UBE2U, FTCDNL1, PAXBP1, CDC42EP4, BNIP1, SNORA24B, CFAP184, LOC107985101, PYGL, ERAL1, ENSG00000253172, MAF1, CSNK1G2-AS1, ARHGEF7-AS2, AC011840.3,
ENSG00000280303, SLC68A1, CALCR, MPP3, LOC101927605, MED14, GIGYF1, LONP2, MYC, ECSCR, DESI2, POLR3C, SPATA17, ZNF781, ENSG00000251151, AC084018.2, ENSG00000255627, DLG2, ENSG00000249249, MCPH1-DT, DOC2A, HSF5, KRT80, FAM133GP, ZKSCAN1,
ENTREP3, ALOX5AP, RPL34, PIK3CD, LOC100130357, ASCC1, AL031587.4, AL592464.2, FER1L4, OAZ1, STPG2, TMEM140, FCRL1, PRDX2, GBA1, RNU6-1110P, ARHGEF16, F11R, TMEM79, PRRG2, STON1, ENSG00000229766, PHLDA2, USP4, TBC1D4,
ATP1B3, LOC390282, SH3BP2, CFAP126, ENSG00000259709, AUTS2, AGRP, APOO, LANCL2, BCL2L15, AL356019.1, LVRN, KLC2, AXIN2, RPS2P33, PIK3C2A, B4GAT1, SUDS3, SBK2, WDTC1, ENSG00000201600, SGCD, VAMP2, ENSG00000271855, ENSG00000267725,
LPAR5, ENSG00000235790, COPA, ZBTB45, ENSG00000212961, WDR86-AS1, WDR37, ENSG00000260669, EFCAB10-AS1, DGKH, LINC01133, GDPD4, ARHGAP4, CSNK2A2, AL162274.1, TMEM272, CACFD1, AC019254.2, LBX1-AS1, LRRC8A, DNAJC27, UQCRB, ENSG00000213724, GRAMD4, ENSG00000233529,
GLUD1, MTG1, NEK5, HLA-F-AS1, AL645941.3, GHITM, ZNF574, AURKB, C9orf152, CCDC180, AC007993.2, CYP1B1, ENSG00000268784, VARS1, ENSG00000234927, OR12D2, MIR200A, AD000671.3, AC018685.1, GALNT14, RCAN2-DT, MOB3A, PCDHA6, LINC01322, KANSL1,
PDIA5, APEX1, KATNB1, NAT9, SLC26A11, KDR, CDYL, ENSG00000261202, SDC3, FAM157D, AP4B1, SKP2, UBL7, NCKAP1L, TMEM250, AC006146.1, HAGH, ENSG00000256594, XYLB, PRC1, ZNF732, LINC02615, NPM2, TMEM115, ATXN7,
ENSG00000201533, ENSG00000240524, LINC01366, ARID3B, ACBD4, HLA-DQB2, PCNX4, MALAT1, ATP6V1E1, AL592464.1, ENSG00000273299, ENSG00000274547, CPNE5, ZFHX3-AS1, RGL3, ENSG00000246575, PEPD, ENSG00000279354, PAFAH1B1, TFRC, C1QTNF1-AS1, SRRM2-AS1, ENSG00000279488, ENSG00000203441, AC091564.5,
NCBP2AS2, ENSG00000244619, TLE1-DT, STRIP2, RNF213, E2F5, PNISR, FLJ38576, AP005901.2, SNURF, ELP4, ZNF500, NEGR1, AC010387.1, PDS5B, KBTBD4, ENSG00000255749, LINC01692, ZNF764, TRAPPC10, ZDHHC14, ENSG00000223813, DKFZP434A062, ENSG00000267581, ZMPSTE24,
TBC1D24, CFDP1, ENSG00000235563, ENSG00000224427, LINC02236, AC114781.2, RPH3AL, ZNF256, ENSG00000225914, ZNF232-AS1, MYO1B, LETM2, PKD2L2, PHLDB2, ENSG00000259475, CACUL1, ENSG00000268889, AC073429.2, ENSG00000280239, AC044849.1, CKMT2-AS1, TRMO, LEMD3, RHOT2, ICE2,
YIPF4, FRG1CP, PEX16, HRH2, U4, MYOM2, NANP, C6orf47, RAVER2, SNORD24, ANGPTL4, TLCD1, AC083900.1, ENSG00000266994, AHNAK, GPR68, FIGNL1, VAMP4, MIR4470, MYZAP, ENSG00000174028, MAP2K4, KCTD6, DENRP4, TASP1,
AC016831.1, AC005225.2, CD300A, SERTAD2, ENSG00000272081, TC2N, MARCOL, CAMLG, KCNE3, DYNLRB1, ENSG00000249746, PEA15, MIMS2, CFAP90, MAD1L1, USP6NL, TLR4, ACADM, PLEKHM1P1, NME8, ZBTB34, IL6R-AS1, ENSG00000250790, ENSG00000224079, LINC00676,
LRRC37A6P, DUSP28, COX10, PRMT9, MED25, EIF2B3, BLOC1S5, IL10RA, C8orf33, GABARAPL1, RNU7-187P, CEBPA-DT, DENND5B, SNORD45C, ENSG00000270434, SLC46A3, LIMS1, STK26, LIMA1, HEIH, MAP1A, ENSG00000112541, LRRC56, KCNH5, VCF1,
PRKRA, AC008035.1, ASB8, TRIM65, ESAM-AS1, PRPF39-DT, SKAP2, AC068234.3, LOC100422300, AC131391.1, OTUD7A, C1QL1, ENSG00000260927, ENSG00000277718, RPS2P31, PLEKHB1, MIR4458HG, ENSG00000279959, PRMT2IP, GID4, MKI67, MIEF1, HMGA2, CYP24A1, UGDH,
EIF3B, PAG1, NDUFS6, AC010327.5, AC079907.1, ULK1, PSMA3-AS1, FANK1, ANGPTL8, PRSS35, LOC101928965, ENSG00000232167, GAPLINC, TXNRD2, EFNA1, AGRN, ITPRIPL1, POU2F3, CIMIP2C, CPQ, ST18, PIK3C3, SUOX, DCAF13, ENSG00000281769,
VCF2, USP54, LDHA, TINAGL1, ENSG00000235278, MMD, DHX58, SPAG7, PPP2R2D, FABP5P5, BRD7P5, RPS7P1, ENSG00000225365, AC018552.3, TNFRSF1B, AL354707.1, TANC1, TRIM25, C1orf216, AP003559.1, MIR6796, DOP1B, TMEM184B, ENSG00000214439, SNHG12,
POLE4P1, COG5, ENSG00000213644, ERMN, ENSG00000228953, TMEM239, MAP3K8, ENSG00000267742, PDIA2, PRODHLP, FZD4-DT, NR2F6, ENSG00000263063, MUC4, ADCY9, ENSG00000258017, ENSG00000260549, LINC00237, DDIAS, ZNF358, LY6L, ENSG00000229228, ENSG00000279877, RAD17, LAMTOR5,
GET4, AC083841.3, RBM14, RPS2, PEX19, ODF2L, ENSG00000248727, NCAPH2, L3MBTL2, MIR3613, CFAP20, MAP9, LOC107984643, TRAF7, SLC4A7, WDR31, AC015813.1, SEMA6C, TRBV6-6, COX15, JAG1, SLC22A8, LINC01770, NDUFA2, TEAD2,
LOC100129434, ZNF548, GNL1, ENSG00000274114, PLEKHN1, ZCCHC18, FBXL7, MIR3181, SIRAL1, RAD21-AS1, VHL, ATAD3C, RPL5P11, LINC01572, ENSG00000281311, TMEM275, KCNA2, PLD1, SMPD3, IFT27, MIR1224, AIM2, EXD3, LINC01970, RPS19,
RBMXL1, TRGV9, PRDX1, CRYBG3, TTC9C, MYO10, NXF1, ELAPOR1, BCDIN3D-AS1, LAMP2, PRPF31, FOXO1B, HDGF, RNF44, SCLY, ENSG00000228810, ENSG00000232104, BCOR, HAVCR1, AL022157.1, MACROH2A1, MIR493, RPL36AL, DYNLT3, C11orf98,
ACTR3B, AC080188.1, MIR6089, VWDE, AL645608.1, PIK3CD-AS2, BHLHA15, ENSG00000250692, ZNF329, LINC02723, AC100803.3, DNAH11, C1orf226, PKM, MIR6129, ESD, WWC3, ENSG00000267157, ENSG00000238165, DRC2, MRPL37, TERC, RPL7, ZNF385B, PRKAB1-AS1,
CHMP2A, MAP4K5, HDAC4, ENSG00000272172, ARMH1, ENSG00000239408, ZNF616, ENSG00000251107, LINC01445, CYP21A1P, TUBB8P1, MFF, NRP2, ARL6IP6, ETFBKMT, CHMP3-AS1, ARID5A, ACO1, RPL31P46, ENSG00000228043, AL592166.1, LINC01132, SLC37A1, SIX5, ENSG00000254483,
GATA6, ENSG00000246100, PPP1R35, ENSG00000265818, CNNM2, LINC01511, TBC1D20, ZNF470, ENSG00000271980, ENSG00000271509, STARD3NL, HELZ2, AL110115.1, ZFP91, AC007036.3, EPHA10, ASH1L, NECTIN3, ENSG00000264589, ENSG00000253213, STMN3, KLHDC1, AQP5-AS1, CRK, DPY19L2P1,
PIP4K2B, PPP5C, KCNG3, GJC3, ENSG00000260165, ZC3H11A, ANTKMT, POLR2B, ENSG00000254553, BMP6, XPOTP1, PRMT1, NSA2, STK17A, AL445237.1, ADAMDEC1, RNA5SP201, HDGFL2, MIR6508, ENSG00000260031, ENSG00000279369, ENSG00000233247, ENSG00000259059, H3P7, MSH3,
DNAJC25, MCM8-AS1, CYTIP, ZBTB4, KHDC1, RPS27AP4, FSTL4, ARPC1A, ENSG00000236580, SEPTIN11, MIR1-1, MAPK9-DT, ENSG00000260991, PNPLA3, ZNF222, RPUSD1, LINC02011, PSMA2P3, ENSG00000279691, BMS1P1, ZNF587, LILRP2, KCNIP3, RNU6-481P, TCERG1L,
AC004543.1, ENSG00000220635, SNRPD3, PER3, ENSG00000196826, MGC16275, ENSG00000188646, TMBIM1, ITIH1, DNAJB5, ELAVL4, CCNC, IFT22, RPL17P46, AC068831.6, DUSP11, KLHDC8B, BCAP29, IRX1, SPATA41, AGPAT3, FES, RBPMS, AC092120.1, SNORA57,
COQ4, FAM193B, LINC00698, ARPC4-TTLL3, SBDS, ENSG00000279992, SLAMF1, NOS1AP, TRAV33, TIMM21, RANBP10, ENSG00000279840, TMEM184A, SHROOM3, NREPP1, IFITM10, HRH3, PIP4K2A, ATP6V0A1, ENSG00000271248, RN7SL517P, RBM46, LINC01559, HTR5BP, VSTM1,
CFAP298, ZNF513, HSF1, PTCH2, ENSG00000231991, ENSG00000272617, STAT5B, ZNF321P, DDX11, AC112236.2, PTPRB, DEFB124, LINC00879, TMEM259, ENSG00000255949, ENSG00000181511, UBE2R2, SLC26A5-AS1, PRMT2, C13orf46, TAGLN2, ENSG00000255441, DBF4B, RAD51C, CFAP144,
WNT2, ACKR2, TTLL10, KDM4A, CSRP1-AS1, LINC00658, ENSG00000274740, ZDHHC11B, RBM11, CAGE1, CD46P1, GPR162, MTA3, LINC01347, DNASE2, PCDH10, ENSG00000245750, AC010980.1, C2orf76, MYL6B-AS1, MTHFD1, AL359710.1, MLF2, GAS6-DT, AC090360.1,
SASH3, PSME1, CENPH, FLJ13224, PABIR1, LOC102724159, RIMS3, UBE2A, ISY1-RAB43, ENSG00000227205, LOC101927344, GNAS-AS1, MIR137HG, H2AJ, ENSG00000227438, AL139316.1, UTP14A, PTGES3L, MIR6893, AC027307.1, MIR4420, DCLRE1B, OTP, SAMM50, ENSG00000265015,
UBN2, PPM1E, VPS54, TEKT4, STON2, ESRP2, SNX14, PRPF38A, CD46, ULK4, MALT1-AS1, SLC2A14, CCDC144A, UBR4, ENSG00000236583, AP005137.2, CHRNA4, NTAQ1, TTBK1, CCT2, LAS1L, ENSG00000232600, DLX2-DT, ERN1, MT-TV,
AL157400.5, RNU6-580P, CIDEB, RYR1, VPS50, AC006003.1, BMP8A, RASA2, CEP76, PHLDB3, AC138207.4, ENSG00000266885, CHMP7, TRAJ35, NRF1, HHIP-AS1, WDR83OS, PPIB, AC025766.1, TPGS2, ENSG00000228430, IRAK4, TMBIM6, CLDN1, AC073957.1,
TRPC4AP, PPP1R21, TROAP, AC009088.3, HHEX, CSNK1D, XIST, ASS1, UPK1A, SCHIP1, SPMIP5, GNL3L, SFXN4, CAMK2N1, PLXNC1-AS1, AL049840.4, LUC7L, BAG4, MTTP, OR4G3P, LINC03065, AP003071.1, ENSG00000283064, WDR19, IL18,
OST4, TTC7A, C5orf22, ENSG00000243501, MTX1, AL591845.1, PRMT5-DT, AP001412.1, RFC5, BCAS2, PDZD11, LOC124904154, CYP4F11, TMC4, SPP1, FKBP1A, AP001029.1, SDK1, FANCG, LRFN3, DNAJB4, BRI3, ENSG00000226986, ENSG00000281359, BORCS5,
DOT1L-AS1, ENSG00000229582, LOC105370645, RNF138
